# chromatin organization

Organism: Macaca mulatta
Source: Gene Ontology annotations
Aspect: biological process
Further genes annotated only to more specific terms: 486
Evidence codes: IBA biological aspect of ancestor; IEA electronic annotation; ISS sequence or structural similarity

The assembly or remodeling of chromatin composed of DNA complexed with histones, other associated proteins, and sometimes RNA.

Genes annotated directly (1):
- MOS (MOS proto-oncogene, serine/threonine kinase): involved in, IEA; ISS (happens during female meiosis II)

Genes annotated directly: involved in, IEA (65):
- A0A5F8ASQ7
- ASF1A (anti-silencing function 1A histone chaperone)
- ASF1B (anti-silencing function 1B histone chaperone)
- ATRX (ATRX chromatin remodeler)
- BRD9 (bromodomain containing 9)
- CBX2 (chromobox 2)
- CDY (chromodomain protein, Y-linked)
- CTR9 (CTR9 homolog, Paf1/RNA polymerase II complex component)
- DEK (DEK proto-oncogene)
- DHX9 (DExH-box helicase 9)
- EHMT1 (euchromatic histone lysine methyltransferase 1)
- EZHIP (EZH inhibitory protein)
- H1-5 (H1.5 linker histone, cluster member)
- HAT1 (histone acetyltransferase 1)
- HIRA (histone cell cycle regulator)
- HIRIP3 (HIRA interacting protein 3)
- HMGN5 (high mobility group nucleosome binding domain 5)
- HTATSF1 (HIV-1 Tat specific factor 1)
- INO80 (INO80 complex ATPase subunit)
- ITSN2 (intersectin 2)
- KMT2E (lysine methyltransferase 2E (inactive))
- L3MBTL2 (L3MBTL histone methyl-lysine binding protein 2)
- LOC106995435 (testis-specific chromodomain protein Y 2-like)
- LOC705611
- MBTD1 (mbt domain containing 1)
- MDC1 (mediator of DNA damage checkpoint 1)
- MORC3 (MORC family CW-type zinc finger 3)
- MORC4 (MORC family CW-type zinc finger 4)
- MORF4L1 (mortality factor 4 like 1)
- MORF4L2 (mortality factor 4 like 2)
- MSL3 (MSL complex subunit 3)
- MYD88 (MYD88 innate immune signal transduction adaptor)
- NUCKS1 (nuclear casein kinase and cyclin dependent kinase substrate 1)
- NXPE3 (neurexophilin and PC-esterase domain family member 3)
- PADI4 (peptidyl arginine deiminase 4)
- PCGF2 (polycomb group ring finger 2)
- PCNA (proliferating cell nuclear antigen)
- PHF1 (PHD finger protein 1)
- PHF8 (PHD finger protein 8)
- RAD17 (RAD17 checkpoint clamp loader component)
- RELA (RELA proto-oncogene, NF-kB subunit)
- RING1 (ring finger protein 1)
- RNF8 (ring finger protein 8)
- RSF1 (remodeling and spacing factor 1)
- SGF29 (SAGA complex associated factor 29)
- SIRT1 (sirtuin 1)
- SMARCA5 (SWI/SNF related, matrix associated, actin dependent regulator of chromatin, subfamily a, member 5)
- SPIN1 (spindlin 1)
- SPIN2B (spindlin family member 2B)
- SPIN3 (spindlin family member 3)
- SPIN4 (spindlin family member 4)
- SUV39H2 (SUV39H2 histone lysine methyltransferase)
- SUZ12 (SUZ12 polycomb repressive complex 2 subunit)
- TAF1 (TATA-box binding protein associated factor 1)
- TAF1L (TATA-box binding protein associated factor 1 like)
- THAP7 (THAP domain containing 7)
- TOP2A (DNA topoisomerase II alpha)
- TOPBP1 (DNA topoisomerase II binding protein 1)
- TP53BP1 (tumor protein p53 binding protein 1)
- UHRF2 (ubiquitin like with PHD and ring finger domains 2)
- USP36 (ubiquitin specific peptidase 36)
- ZBTB7A (zinc finger and BTB domain containing 7A)
- ZMYND11 (zinc finger MYND-type containing 11)
- ZMYND8 (zinc finger MYND-type containing 8)
- ZZZ3 (zinc finger ZZ-type containing 3)

Genes annotated directly: involved in, IBA (33):
- CDAN1 (codanin 1)
- H2BC5 (H2B clustered histone 5)
- H2BC9 (H2B clustered histone 9)
- HMGN1 (high mobility group nucleosome binding domain 1)
- H2BC14 (H2B clustered histone 14)
- A0A5F8AGQ0
- EPC2 (enhancer of polycomb homolog 2)
- H2BW1C (H2B.W histone 1C)
- TRIM28 (tripartite motif containing 28)
- FAM50B (family with sequence similarity 50 member B)
- A0A5F8AIS5
- EPC1 (enhancer of polycomb homolog 1)
- H2BC17 (H2B clustered histone 17)
- HMGN2 (high mobility group nucleosomal binding domain 2)
- ING5 (inhibitor of growth family member 5)
- H2BC26 (H2B clustered histone 26)
- H2BC1 (H2B clustered histone 1)
- FAM50A (family with sequence similarity 50 member A)
- GATAD1 (GATA zinc finger domain containing 1)
- H2BC12 (H2B clustered histone 12)
- HMGN3 (high mobility group nucleosomal binding domain 3)
- UBN1 (ubinuclein 1)
- F7B436
- RAD54L2 (RAD54 like 2)
- H2BW1 (H2B.W histone 1)
- H2BK1 (H2B.K variant histone 1)
- H2BC18 (H2B clustered histone 18)
- H2BC15 (H2B clustered histone 15)
- H2BC11 (H2B clustered histone 11)
- H2BC10 (H2B clustered histone 10)
- HMGN4 (high mobility group nucleosomal binding domain 4)
- UBN2 (ubinuclein 2)
- LOC714001 (histone H2B type 1-K)

Genes annotated directly: involved in, IEA; IBA (4):
- ING3 (inhibitor of growth family member 3)
- CABIN1 (calcineurin binding protein 1)
- ING2 (inhibitor of growth family member 2)
- ING1 (inhibitor of growth family member 1)

Genes annotated directly: involved in, IBA; IEA (5):
DNTTIP1 ING4 LRWD1 PWWP3A RTF1

Identifier: GO:0006325
Synonyms: chromatin organisation; establishment of chromatin architecture; establishment or maintenance of chromatin architecture
Parent terms: is a cellular component organization
Child terms with annotated genes: nucleosome assembly (55); DNA replication-dependent chromatin assembly (8); chromatin remodeling (500); CENP-A containing chromatin assembly (9); sperm DNA condensation (12); heterochromatin organization (124); chromatin looping (4); DNA replication-dependent chromatin disassembly (3); chromosomal DNA methylation maintenance following DNA replication (3); nucleolar chromatin organization (7)
